Transcription factor: Fosl2 (fos-like antigen 2) (part 2 of 2)
Species: Mus musculus
Database: TFLink, small- and large-scale evidence

Targets, continued:
Mllt10, Mllt11, Mllt3, Mlst8, Mlx, Mlxip, Mmab, Mmachc, Mmadhc, Mme, Mmp10, Mmp12, Mmp13, Mmp16, Mmp19, Mmp1b, Mmp24, Mmp27, Mmp3, Mmp8, Mmp9, Mndal, Mnmip1, Mnt, Moap1,
Mob1a, Mob1b, Mob3a, Mob4, Mocos, Mocs1, Mocs2, Mogat1, Mon1a, Mon2, Morc2a, Morc3, Morf4l1, Morf4l2, Mospd1, Mospd2, Mpc1, Mpc2, Mpdz, Mphosph10, Mphosph8, Mplkip, Mpnd, Mpp3, Mprip,
Mpv17, Mpz, Mras, Mre11a, Mrgbp, Mrgpre, Mrgprf, Mri1, Mrm1, Mrm2, Mrm3, Mrnip, Mroh1, Mrpl1, Mrpl12, Mrpl13, Mrpl14, Mrpl15, Mrpl16, Mrpl21, Mrpl22, Mrpl24, Mrpl3, Mrpl30, Mrpl32,
Mrpl33, Mrpl34, Mrpl36, Mrpl39, Mrpl40, Mrpl42, Mrpl43, Mrpl44, Mrpl45, Mrpl48, Mrpl49, Mrpl52, Mrpl53, Mrps12, Mrps16, Mrps17, Mrps18a, Mrps18b, Mrps18c, Mrps2, Mrps23, Mrps24, Mrps27, Mrps28, Mrps30,
Mrps31, Mrps33, Mrps34, Mrps35, Mrps5, Mrrf, Mrtfa, Ms4a1, Ms4a4b, Ms4a4c, Ms4a5, Ms4a6d, Ms4a7, Msantd2, Msh3, Msh4, Msh5, Msi2, Msl2, Msl3, Msln, Msmo1, Msr1, Msrb1, Mt1,
Mt2, Mt4, Mta2, Mtbp, Mtch1, Mtdh, Mterf3, Mtf2, Mtfr1l, Mtfr2, Mtg1, Mthfd2, Mthfr, Mthfs, Mthfsd, Mthfsl, Mtmr10, Mtmr11, Mtmr14, Mtmr2, Mtmr3, Mtmr4, Mtmr6, Mtnap1, Mtpap,
Mtpn, Mtres1, Mtrex, Mtrf1l, Mturn, Mtx1, Mtx3, Mus81, Mvb12a, Mvk, Mvp, Mx2, Mxd1, Mxd3, Mxi1, Myadml2, Mybbp1a, Mycbp2, Mycn, Mydgf, Myh1, Myh10, Myl12a, Myl2, Myl4,
Myl6, Myl6b, Mylk, Mynn, Myo10, Myo18a, Myo19, Myo1b, Myo1c, Myo1h, Myo6, Myo7a, Myo9a, Myoz2, Mypop, Mysm1, Mzt2, N4bp1, N4bp2, N4bp3, Naa15, Naa25, Naa30, Naa35, Naa40,
Naa60, Naa80, Naaa, Nab1, Nab2, Nabp1, Nabp2, Nacc2, Nadk, Nae1, Naf1, Nagk, Naglu, Nagpa, Naif1, Nampt, Nanp, Napa, Napepld, Napg, Naprt, Nars1, Nars2, Nat3, Nat8f1,
Nat8f4, Nat9, Natd1, Nav3, Naxe, Nbdy, Nbeal1, Nbeal2, Nbr1, Ncald, Ncam1, Ncapg, Ncapg2, Ncaph, Ncaph2, Ncbp2, Ncbp2as2, Ncbp3, Ncdn, Nceh1, Ncf2, Ncf4, Nck2, Nckap1l, Nckap5,
Ncln, Ncoa1, Ncoa2, Ncoa4, Ncoa5, Ncoa6, Ndel1, Ndor1, Ndrg1, Ndrg4, Ndufa10, Ndufa12, Ndufa13, Ndufa5, Ndufa6, Ndufa7, Ndufa9, Ndufab1, Ndufaf1, Ndufb2, Ndufb6, Ndufb9, Ndufc2, Ndufs2, Ndufs3,
Ndufs4, Ndufs6, Ndufs7, Ndufv2, Neb, Nebl, Necab2, Necap1, Necap2, Nectin2, Nectin3, Nedd1, Nedd4, Nedd8, Nedd9, Nek1, Nek11, Nek4, Nek6, Nek7, Nek8, Nelfcd, Nelfe, Nemp1, Nemp2,
Neto1, Neu1, Neu2, Neurl2, Neurl3, Nf1, Nf2, Nfat5, Nfatc2, Nfatc2ip, Nfatc3, Nfe2l2, Nfic, Nfil3, Nfix, Nfkb1, Nfkb2, Nfkbia, Nfkbid, Nfkbie, Nfkbil1, Nfkbiz, Nfrkb, Nfu1, Nfx1,
Nfxl1, Nfya, Nfyb, Ngef, Ngf, Nherf2, Nhlrc2, Nhlrc3, Nhsl1, Niban2, Niban3, Nicol1, Ninj1, Ninj2, Ninl, Nipa2, Nipal1, Nipal3, Nipal4, Nipbl, Nipsnap2, Nipsnap3b, Nit2, Nkiras1, Nkrf,
Nktr, Nlrc4, Nlrp1a, Nlrp1b, Nlrp3, Nlrx1, Nmbr, Nme1, Nme3, Nme6, Nme8, Nmnat1, Nmnat2, Nmnat3, Nmt1, Nmt2, Noa1, Noazfp, Nob1, Noc4l, Noct, Nol10, Nol11, Nol12, Nol8,
Nol9, Nolc1, Nomo1, Nop14, Nop16, Nop53, Nop58, Nop9, Nopchap1, Nos2, Nosip, Notch4, Npas2, Npc1, Npdc1, Nphp3, Nphp4, Npl, Npr1, Nprl3, Nr1d1, Nr1h2, Nr1h3, Nr1h4, Nr1i2,
Nr2f6, Nr4a1, Nr4a2, Nr4a3, Nr6a1, Nrarp, Nras, Nrdc, Nrg4, Nrip3, Nrp2, Nrros, Nrtn, Nrxn2, Nsd3, Nsfl1c, Nsl1, Nsmaf, Nsmce1, Nsmce2, Nsmce3, Nsmce4a, Nsrp1, Nsun4, Nsun5,
Nsun6, Nt5c3, Nt5dc3, Nthl1, Ntmt1, Nuak1, Nub1, Nubp2, Nubpl, Nucks1, Nudcd2, Nudcd3, Nudt13, Nudt18, Nudt7, Nudt9, Nuf2, Nufip1, Nuggc, Nup107, Nup133, Nup153, Nup155, Nup188, Nup210,
Nup35, Nup42, Nup50, Nup50l, Nup54, Nup58, Nup93, Nupr1, Nus1, Nutm1, Nvl, Nwd1, Nxf1, Nxpe3, Oacyl, Oaf, Oard1, Oas3, Oasl1, Oasl2, Obi1, Obox5, Ocel1, Ociad1, Ociad2,
Ocln, Ocm, Odad1, Odad3, Odad4, Odf1, Odf2l, Oga, Ogdh, Ogfod2, Ogfr, Ogn, Ogt, Oit3, Olr1, Oma1, Opa1, Opa3, Opn3, Optc, Or10aa1, Or10ac1, Or12j2, Or12j3, Or12j5,
Or2b11, Or2w25, Or2y1, Or2y1f, Or52b3, Or52b4, Or52d1, Or52e5, Or5k8, Or5v1, Or6ae1, Or6e1, Orai1, Orc1, Orc2, Orc4, Orc5, Orm1, Orm2, Ormdl3, Osbp, Osbpl10, Osbpl1a, Osbpl2, Osbpl3,
Osbpl5, Osbpl7, Osbpl8, Oser1, Osgep, Osgepl1, Osgin1, Osm, Osmr, Osr2, Ostm1, Otub1, Otud1, Otud3, Otud7b, Otulin, Otx1, Oxa1l, Oxld1, Oxnad1, Oxsm, Oxsr1, P2rx4, P2rx6, P2rx7,
P2ry10b, P2ry12, P2ry13, P2ry14, P2ry6, P3h2, P3h4, P4ha1, P4ha3, P4hb, Pabir1, Pabpc1, Pabpc4, Pabpn1, Pacrg, Pacrgl, Pafah1b2, Pafah2, Pag1, Paics, Paip2, Paip2b, Pak2, Pak4, Pak6,
Pakap, Palb2, Palld, Palm3, Pam, Pan2, Pan3, Pank3, Panx1, Paox, Papola, Paqr3, Pard3, Pard6b, Park7, Parl, Parn, Parp10, Parp11, Parp16, Parp2, Parp3, Parp6, Parp8, Parp9,
Pate1, Patj, Patl1, Patz1, Pax6, Pax8, Paxbp1, Paxx, Pbk, Pbld1, Pbld2, Pbx4, Pcbp2, Pcbp3, Pcca, Pcdh1, Pcdh7, Pcdh9, Pcdhgc5, Pcgf3, Pcgf5, Pcid2, Pcm1, Pcmtd1, Pcna,
Pcnp, Pcnx3, Pcnx4, Pcolce, Pcsk2, Pcsk6, Pcx, Pcyox1, Pcyt1a, Pcyt1b, Pcyt2, Pdap1, Pdcd2, Pdcd2l, Pdcd6, Pdcd6ip, Pdcd7, Pdcl3, Pde10a, Pde4a, Pde4b, Pde4c, Pde4d, Pde6a, Pde7b,
Pde8a, Pde9a, Pdgfc, Pdgfrb, Pdia3, Pdia5, Pdk1, Pdk3, Pdlim2, Pdp1, Pds5a, Pds5b, Pdss2, Pdxdc1, Pdxk, Pdzd7, Pdzd9, Pdzk1ip1, Pea15a, Peak1, Pear1, Pecam1, Peds1, Peli1, Pemt,
Penk, Pepd, Per1, Perm1, Perp, Pex1, Pex10, Pex11g, Pex12, Pex13, Pex14, Pex3, Pex5, Pfas, Pfdn4, Pfdn5, Pfkfb2, Pfkfb3, Pfkfb4, Pfn1, Pgam1, Pgap2, Pgd, Pggt1b, Pgk1,
Pgp, Pgpep1l, Pgrmc2, Pgs1, Phactr4, Phax, Phb1, Phb2, Phc2, Phc3, Phf11b, Phf12, Phf13, Phf19, Phf20, Phf20l1, Phf5a, Phf8, Phgdh, Phip, Phldb1, Phldb2, Phlpp1, Phospho1, Phxr4,
Phyhd1, Phykpl, Pi4k2a, Pi4ka, Pianp, Pias1, Pias4, Picalm, Pidd1, Piezo1, Pigg, Pigh, Pigm, Pign, Pigo, Pigp, Pigs, Pigv, Pigx, Pigz, Pik3ca, Pik3cd, Pik3cg, Pik3ip1, Pik3r1,
Pik3r2, Pik3r3, Pik3r5, Pik3r6, Pikfyve, Pilrb1, Pim3, Pink1, Pip4k2b, Pip4k2c, Pip4p1, Pip5k1a, Pip5k1c, Pip5kl1, Pipox, Pir, Pisd, Pithd1, Pitpna, Pitpnc1, Pitpnm2, Pitrm1, Piwil4, Pkd1, Pkia,
Pkib, Pkn2, Pkn3, Pknox1, Pkp3, Pla1a, Pla2g12a, Pla2g15, Pla2g2e, Pla2g3, Pla2g4a, Pla2g4f, Pla2g5, Pla2g6, Pla2g7, Plaa, Plaat3, Plaat5, Plac1, Plag1, Plagl1, Plagl2, Plat, Plau, Plaur,
Plbd2, Plcb1, Plcb4, Plch1, Pld2, Plec, Plek, Plekha2, Plekha4, Plekhb1, Plekhb2, Plekhf2, Plekhg2, Plekhg3, Plekhg4, Plekhh1, Plekhh3, Plekhm2, Plekhm3, Plekho2, Plgrkt, Plin3, Plin4, Plk3, Plk4,
Plod3, Plp2, Plpp5, Plppr2, Plscr1, Plscr3, Plxdc2, Pm20d1, Pmch, Pmepa1, Pml, Pmm1, Pmp22, Pmpca, Pmpcb, Pmvk, Pnkd, Pnn, Pnp, Pnpla2, Pnpla3, Pnpla8, Pnpo, Pnpt1, Pnrc1,
Podn, Podnl1, Pofut1, Pofut2, Pofut4, Poglut3, Pogz, Pola1, Pola2, Polb, Pold2, Pold3, Poldip2, Poldip3, Pole, Pole4, Polg, Polg2, Poli, Polq, Polr1b, Polr1f, Polr1g, Polr1h, Polr1has,
Polr2a, Polr2b, Polr2g, Polr2h, Polr2j, Polr2m, Polr3a, Polr3b, Polr3e, Polr3gl, Pomgnt1, Pomp, Pomt1, Pomt2, Pon3, Pop4, Pop5, Popdc2, Por, Pot1a, Pou2f2, Pou5f1, Pou6f1, Ppa1, Ppa2,
Ppan, Ppard, Ppargc1a, Ppcdc, Ppcs, Ppfia3, Ppfia4, Ppia, Ppig, Ppip5k1, Ppip5k2, Ppm1a, Ppm1b, Ppm1d, Ppm1f, Ppm1h, Ppm1m, Ppp1ca, Ppp1cc, Ppp1r10, Ppp1r11, Ppp1r12b, Ppp1r13b, Ppp1r13l, Ppp1r15a,
Ppp1r15b, Ppp1r16a, Ppp1r16b, Ppp1r18, Ppp1r1b, Ppp1r2, Ppp1r35, Ppp1r37, Ppp1r3f, Ppp1r8, Ppp1r9a, Ppp1r9b, Ppp2ca, Ppp2cb, Ppp2r1a, Ppp2r2a, Ppp2r2d, Ppp2r3a, Ppp2r3d, Ppp2r5b, Ppp3ca, Ppp4c, Ppp4r1, Ppp4r2, Ppp4r3a,
Ppp5c, Ppp6r3, Ppt1, Pradc1, Praf2, Prag1, Prc1, Prcc, Prcp, Prdm1, Prdm11, Prdx1, Prdx3, Prdx5, Prdx6, Preb, Prex1, Prf1, Prickle1, Primpol, Prkaca, Prkacb, Prkag2, Prkag3, Prkar1b,
Prkar2a, Prkcb, Prkcd, Prkce, Prkcq, Prkcsh, Prkd2, Prkg2, Prkn, Prkrip1, Prkx, Prl3a1, Prl6a1, Prmt3, Prmt5, Prmt9, Prn, Prnp, Proc, Procr, Prok2, Prop1, Prorp, Prorsd1, Pros1,
Proser1, Proser3, Prpf18, Prpf3, Prpf31, Prpf38a, Prpf38b, Prpf39, Prpf4, Prpf40a, Prpf4b, Prpf6, Prps1, Prr13, Prr14, Prr14l, Prr29, Prrc2c, Prrg2, Prrg4, Prss23, Prss32, Prss36, Prss46, Prxl2a,
Psap, Psd3, Psd4, Psen1, Psen2, Psma2, Psma5, Psma7, Psmb2, Psmb3, Psmb4, Psmb6, Psmb7, Psmc2, Psmc3, Psmc3ip, Psmc4, Psmc6, Psmd1, Psmd11, Psmd12, Psmd14, Psmd3, Psmd4, Psmd6,
Psmd8, Psmd9, Psme2, Psme3, Psme4, Psmf1, Psph, Pstpip1, Ptbp1, Ptcd2, Ptch1, Pter, Ptger1, Ptges, Ptges3, Ptgfrn, Ptgr2, Ptgs1, Ptgs2, Ptk2, Ptk2b, Ptma, Ptov1, Ptp4a1, Ptp4a2,
Ptpa, Ptpn1, Ptpn11, Ptpn12, Ptpn13, Ptpn18, Ptpn21, Ptpn22, Ptpn23, Ptpn5, Ptpn7, Ptprc, Ptprh, Ptprj, Ptpro, Ptprs, Ptpru, Ptrh1, Ptrh2, Ptrhd1, Pttg1ip, Pum2, Pum3, Pura, Purb,
Pus1, Pus10, Pvr, Pwp1, Pwwp2a, Pwwp2b, Pwwp3a, Pxdn, Pxk, Pxmp4, Pxn, Pxylp1, Pycard, Pycr1, Pycr2, Pygo2, Pyroxd1, Qars1, Qki, Qrfp, Qser1, Qsox1, Qsox2, Qtgal, Qtman,
Qtrt1, Qtrt2, R3hcc1l, R3hdm2, Rab11a, Rab11b, Rab11fip1, Rab11fip3, Rab12, Rab13, Rab1a, Rab21, Rab22a, Rab27b, Rab28, Rab2b, Rab30, Rab31, Rab32, Rab33b, Rab34, Rab39b, Rab3b, Rab3gap2, Rab3il1,
Rab3ip, Rab43, Rab44, Rab5a, Rab5b, Rab5c, Rab5if, Rab6a, Rab7, Rab7b, Rabac1, Rabep1, Rabepk, Rabgap1, Rabgap1l, Rabgef1, Rabggtb, Rabif, Rabl3, Rac1, Rack1, Rad1, Rad18, Rad23a, Rad50,
Rad51ap1, Rad51b, Rad51c, Rad52, Rad54b, Rad54l, Rad54l2, Rad9a, Rad9b, Radil, Raf1, Rai14, Ralgapa1, Ralgapa2, Ralgapb, Ralgds, Ralgps2, Raly, Ramacl, Ran, Ranbp1, Ranbp17, Ranbp2, Ranbp6, Rangap1,
Rap1b, Rap1gap, Rap2a, Rapgef1, Rapgef2, Rapgef3, Rapgef4, Rapgef6, Raph1, Rara, Rarg, Rars1, Rasa2, Rasa4, Rasal1, Rasal2, Rasal3, Rasd1, Rasgrp1, Rasgrp2, Rasgrp3, Rassf1, Rassf5, Rassf6, Rassf7,
Rassf8, Raver1, Rb1cc1, Rbbp4, Rbbp5, Rbbp6, Rbbp7, Rbck1, Rbfox2, Rbks, Rbm12, Rbm15, Rbm17, Rbm18, Rbm19, Rbm25, Rbm27, Rbm34, Rbm39, Rbm43, Rbm47, Rbm48, Rbm4b, Rbm5, Rbm6,
Rbm7, Rbms2, Rbp1, Rbp4, Rbp7, Rbpj, Rc3h1, Rc3h2, Rcan1, Rcbtb1, Rcbtb2, Rcc1, Rcc1l, Rcc2, Rccd1, Rce1, Rchy1, Rcl1, Rcor1, Rcor3, Rcsd1, Rdh1, Rdh10, Rdh13, Rdh16f1,
Rdh5, Rdm1, Recql, Recql5, Rela, Relb, Rell1, Rell2, Relt, Repin1, Rere, Resf1, Retreg1, Retreg2, Retsat, Rev1, Rev3l, Rexo2, Rexo5, Rfc2, Rfc4, Rfesd, Rfk, Rftn1, Rfx1,
Rfx3, Rfx7, Rgcc, Rgl1, Rgl2, Rgs1, Rgs10, Rgs12, Rgs14, Rgs17, Rgs2, Rgs20, Rgs3, Rgs9, Rhbdd1, Rhbdd2, Rhbdd3, Rhbdf1, Rhbdl3, Rheb, Rhno1, Rhoa, Rhobtb1, Rhobtb3, Rhoc,
Rhog, Rhoh, Rhoj, Rhoq, Rhpn1, Ribc1, Ric1, Ric8a, Ric8b, Rictor, Rida, Rilp, Rilpl1, Rimklb, Rin1, Riok1, Riox2, Ripk2, Ripor2, Ripor3, Rita1, Rlbp1, Rlf, Rmc1, Rmdn1,
Rmdn3, Rmi1, Rmnd1, Rmnd5a, Rmp64, Rnase4, Rnaseh2a, Rnaseh2b, Rnaseh2c, Rnasel, Rnd2, Rnf103, Rnf11, Rnf113a2, Rnf114, Rnf123, Rnf13, Rnf130, Rnf141, Rnf149, Rnf157, Rnf166, Rnf167, Rnf170, Rnf182,
Rnf183, Rnf185, Rnf187, Rnf20, Rnf207, Rnf216, Rnf220, Rnf24, Rnf31, Rnf38, Rnf39, Rnf4, Rnf41, Rnf44, Rnf5, Rnf7, Rnf7l, Rnft1, Rnft2, Rngtt, Rnh1, Rnls, Rnmt, Rnpep, Rnps1,
Ro60, Robo3, Rock2, Rom1, Ror2, Rora, Rpgr, Rph3a, Rpia, Rpl10, Rpl10a, Rpl11, Rpl13, Rpl13a, Rpl15, Rpl18, Rpl18a, Rpl22, Rpl22l1, Rpl23, Rpl26, Rpl27, Rpl28, Rpl29, Rpl3,
Rpl30, Rpl34, Rpl36a, Rpl37, Rpl38, Rpl39, Rpl4, Rpl41, Rpl5, Rpl6, Rpl7a, Rpl8, Rpl9, Rplp0, Rpp14, Rpp25l, Rpp30, Rpp38, Rprd1a, Rprd2, Rprm, Rps11, Rps14, Rps15, Rps15a,
Rps16, Rps18, Rps19, Rps19bp1, Rps20, Rps26, Rps27, Rps27a, Rps27l, Rps28, Rps29, Rps3, Rps6, Rps6ka1, Rps6ka4, Rps6kc1, Rps7, Rps9, Rpsa, Rptor, Rpusd2, Rpusd4, Rrad, Rragc, Rragd,
Rras, Rreb1, Rrm2, Rrp1, Rrp15, Rrp1b, Rrp36, Rrp8, Rrp9, Rrs1, Rsad1, Rsad2, Rsbn1l, Rsl1d1, Rsrc2, Rsrp1, Rtel1, Rtf2, Rtkn, Rtn3, Rtn4, Rtn4ip1, Rtp4, Rtraf, Rubcn,
Rufy1, Rufy3, Rufy4, Runx2, Runx3, Rusc1, Rusc2, Ruvbl1, Rxfp1, Rxrb, S100a1, S100a10, S100a11, S100a2, S100a3, S100a4, S100a5, S100a6, S100a7a, S100a8, S100pbp, S1pr1, S1pr2, Saal1, Sack1f,
Sack1g, Sack1h, Sacm1l, Sacs, Sae1, Sag, Samd10, Samd4, Samd8, Sap30, Sap30bp, Sar1a, Saraf, Sardh, Sars2, Sass6, Sat1, Satb1, Satb2, Saxo2, Sbds, Sbf2, Sbno1, Sbsn, Sc5d,
Scaf1, Scaf8, Scamp2, Scamp3, Scarb1, Scd4, Scel, Scfd1, Scfd2, Scg2, Schip1, Scimp, Sclt1, Scmh1, Scml4, Scn1b, Scn3a, Scn5a, Scnm1, Scp2, Scpep1, Scrt2, Scx, Scyl2, Scyl3,
Sdad1, Sdc4, Sdcbp, Sdcbp2, Sde2, Sdf2l1, Sdf4, Sdhaf3, Sdhc, Sdk2, Sec11a, Sec11c, Sec14l1, Sec16b, Sec22b, Sec23b, Sec23ip, Sec24a, Sec24b, Sec31a, Sec61bl, Sec62, Secisbp2, Secisbp2l, Sectm1b,
Seh1l, Sel1l, Sele, Selenof, Selenoh, Selenoi, Selenok, Selenom, Selenos, Selenot, Selp, Selplg, Sema3a, Sema3b, Sema4a, Sema4b, Sema4d, Sema6b, Sema6d, Senp1, Senp2, Senp3, Senp5, Sephs2, Septin2,
Septin3, Septin7, Septin9, Serac1, Serf2, Serinc1, Serinc3, Serpina3a, Serpinb12, Serpinb2, Serpinb5, Serpinb6a, Serpinb8, Serpinb9, Serpinb9b, Serpine1, Serpinf1, Sertad1, Sertad2, Sertad3, Sertad4, Sesn2, Sesn3, Sestd1, Set,
Setd1a, Setd2, Setd5, Setd7, Setx, Sez6, Sf1, Sf3a3, Sf3b2, Sfi1, Sfmbt1, Sfr1, Sfrp4, Sft2d1, Sfxn3, Sgcb, Sgcd, Sgk1, Sgk2, Sgk3, Sgms1, Sgms2, Sgo1, Sgpl1, Sgsm1,
Sgsm3, Sgta, Sh2b2, Sh2b3, Sh2d1b1, Sh2d3c, Sh2d6, Sh3bgrl2, Sh3bp2, Sh3bp4, Sh3bp5, Sh3d19, Sh3gl1, Sh3kbp1, Sh3rf2, Sh3rf3, Sh3yl1, Shank2, Shb, Shc1, Shc3, Shc4, Shcbp1, Shcbp1l, Shf,
Shisa4, Shisa5, Shkbp1, Shld1, Shld2, Shmt1, Shroom2, Shroom3, Shroom4, Siah1b, Siah2, Sidt2, Siglec1, Siglecl2, Sigmar1, Sik1, Sik3, Sil1, Sin3a, Sipa1l1, Sipa1l3, Sir2l1, Sirpa, Sirt1, Skap2,
Ski, Skic2, Skic8, Skida1, Skil, Skp1, Sla, Sla2, Slain2, Slamf6, Slamf7, Slamf9, Slc11a1, Slc11a2, Slc12a4, Slc12a9, Slc15a3, Slc15a4, Slc16a14, Slc16a4, Slc16a5, Slc16a6, Slc16a9, Slc17a5, Slc17a8,
Slc19a2, Slc1a1, Slc1a2, Slc1a3, Slc1a4, Slc1a5, Slc1a7, Slc20a1, Slc22a15, Slc22a21, Slc22a4, Slc23a1, Slc23a2, Slc23a4, Slc24a5, Slc25a1, Slc25a11, Slc25a12, Slc25a13, Slc25a14, Slc25a16, Slc25a21, Slc25a22, Slc25a23, Slc25a25,
Slc25a26, Slc25a3, Slc25a32, Slc25a33, Slc25a36, Slc25a38, Slc25a39, Slc25a40, Slc25a42, Slc25a44, Slc25a45, Slc25a48, Slc25a5, Slc25a51, Slc26a2, Slc26a4, Slc26a6, Slc26a9, Slc28a2, Slc29a1, Slc29a2, Slc29a3, Slc2a1, Slc2a13, Slc2a6,
Slc2a9, Slc30a3, Slc30a5, Slc30a7, Slc30a9, Slc31a1, Slc31a2, Slc33a1, Slc35a1, Slc35a4, Slc35a5, Slc35b1, Slc35b4, Slc35d1, Slc35e1, Slc35e3, Slc35f5, Slc35f6, Slc35g1, Slc35h1, Slc36a1, Slc36a2, Slc36a4, Slc37a2, Slc37a3,
Slc38a1, Slc38a10, Slc38a2, Slc38a6, Slc38a7, Slc39a1, Slc39a11, Slc39a13, Slc39a14, Slc39a4, Slc39a6, Slc39a8, Slc41a2, Slc43a2, Slc44a1, Slc45a4, Slc48a1, Slc49a4, Slc4a11, Slc4a2, Slc4a5, Slc50a1, Slc52a3, Slc5a4a, Slc5a6,
Slc60a2b, Slc61a1, Slc66a3, Slc67a2, Slc68a1, Slc6a17, Slc6a19, Slc6a21, Slc6a6, Slc6a8, Slc6a9, Slc72a1, Slc7a1, Slc7a11, Slc7a2, Slc7a6, Slc7a7, Slc8b1, Slc9a1, Slc9a8, Slc9b2, Slco2b1, Slco3a1, Slco4a1, Slco5a1,
Slf2, Slfn1, Slfn2, Slfn3, Slfn5, Slit2, Slmap, Slpi, Slx4, Slx4ip, Smad1, Smad3, Smad4, Smad6, Smad7, Smap2, Smarca1, Smarca5, Smarcad1, Smarcal1, Smarcc2, Smarcd1, Smc1a, Smc3, Smc5,
Smc6, Smchd1, Smcp, Smcr8, Smdt1, Smg5, Smg7, Smg8, Smg9, Smim11, Smim13, Smim20, Smim3, Smim30, Smim7, Smox, Smpd4, Smpdl3b, Smtnl2, Smu1, Smurf1, Smyd1, Smyd2, Smyd4, Snai3,
Snap29, Snapc1, Snapc2, Snapc5, Snd1, Sned1, Snf8, Snrk, Snrnp35, Snrnp70, Snrpa, Snrpb2, Snrpc, Snrpd1, Snrpd3, Snrpg, Sntb2, Snu13, Snx10, Snx12, Snx15, Snx16, Snx17, Snx18, Snx20,
Snx21, Snx25, Snx27, Snx29, Snx30, Snx32, Snx33, Snx5, Snx8, Snx9, Soat2, Socs1, Socs2, Socs3, Socs5, Sod2, Sorbs1, Sorbs2, Sord, Sos2, Sowahb, Sox9, Sp1, Sp110, Sp4,
Sp6, Sp7, Sp8, Spaca6, Spaca9, Spag4, Spag9, Sparcl1, Spata1, Spata13, Spata2, Spata31d1e, Spata33, Spata45, Spata6, Spata7, Spc25, Spcs2, Spcs3, Speer1d, Speer1f, Spef2, Spg11, Sphk1, Sphk2,
Spi1, Spindoc, Spink10, Spink6, Spint1, Spire1, Spmip2, Spns1, Spo11, Spock1, Spop, Spp1, Sppl2a, Sppl3, Spred2, Spred3, Spring1, Sprr1a, Sprr2k, Spry1, Spry4, Spryd4, Spsb1, Spsb2, Spsb3,
Sptan1, Sptb, Sptbn1, Sptlc1, Sptlc2, Spty2d1, Spx, Sqle, Sqor, Sqstm1, Sra1, Src, Srd5a3, Srebf1, Srebf2, Srf, Srgap2, Srgn, Srm, Srp14, Srp19, Srp68, Srp9, Srpk1, Srpk2,
Srpra, Srpx2, Srr, Srrd, Srrm1, Srrm2, Srrm3, Srrm4, Srsf11, Srsf2, Srsf3, Srsf7, Srsf9, Srxn1, Ss18l1, Ss18l2, Ssbp1, Ssbp3, Ssc5d, Ssh1, Ssna1, Ssr4, Ssrp1, Sstr2, Ssu72,
St13, St3gal2, St3gal6, St6gal1, St6galnac2, St6galnac4, St6galnac6, St7, St7l, St8sia1, Stab1, Stac3, Stag1, Stag2, Stag3, Stam, Stam2, Stambp, Stambpl1, Stap2, Stard3nl, Stard4, Stard5, Stard6, Stard8,
Stat3, Stat5b, Stat6, Stau1, Stc2, Steap2, Stil, Sting1, Stk11ip, Stk16, Stk25, Stk3, Stk35, Stk38l, Stk4, Stk40, Stmn1, Stn1, Stoml1, Stoml2, Ston2, Stox2, Stpg1, Stra6, Stra6l,
Strbp, Strip1, Strn3, Strn4, Stt3b, Stum, Stx11, Stx16, Stx17, Stx18, Stx3, Stx4a, Stx5a, Stx6, Stx8, Stxbp3, Stxbp5, Stxbp6, Styk1, Styxl1, Sub1, Sucla2, Suclg2, Sucnr1, Suco,
Suds3, Sufu, Sugct, Sugp2, Sugt1, Sulf2, Sult2b1, Sumf1, Sumf2, Sumo3, Sun1, Sun2, Supt16, Supt3, Supt4a, Supt5, Supv3l1, Susd1, Susd3, Susd6, Suv39h1, Swsap1, Syf2, Sympk, Syn1,
Syn3, Syne2, Syngap1, Synj1, Synj2, Synm, Synpo, Synpo2, Synrg, Syp, Sypl1, Sys1, Syt11, Syt12, Syt17, Syt2, Syt7, Syt8, Sytl1, Tab1, Tab2, Tac1, Tacc2, Taco1, Tada2a,
Taf1, Taf10, Taf11, Taf3, Taf4, Taf5, Taf5l, Taf6l, Tafa3, Tagap, Tagln2, Tanc2, Tank, Taok3, Tap1, Tap2, Tapbp, Tarbp2, Tarm1, Tars1, Tars2, Tars3, Tas1r1, Tasp1, Tatdn1,
Tatdn2, Tatdn3, Tax1bp1, Tbata, Tbc1d1, Tbc1d10a, Tbc1d10c, Tbc1d12, Tbc1d13, Tbc1d14, Tbc1d15, Tbc1d17, Tbc1d2, Tbc1d22a, Tbc1d22b, Tbc1d2b, Tbc1d31, Tbc1d32, Tbc1d4, Tbc1d5, Tbc1d7, Tbc1d9, Tbc1d9b, Tbcc, Tbccd1,
Tbcd, Tbce, Tbcel, Tbck, Tbk1, Tbkbp1, Tbl1xr1, Tbl3, Tbp, Tbpl1, Tbx3, Tbxas1, Tcam1, Tcea1, Tcea2, Tceal8, Tceanc, Tcf12, Tcf19, Tcf3, Tcf4, Tchp, Tcirg1, Tcn2, Tcof1,
Tcp11l2, Tcta, Tcte2, Tctn3, Tdg, Tdp1, Tdrd5, Tdrd7, Tdrd9, Tdrkh, Tdrp, Tec, Tecpr1, Tecpr2, Tef, Telo2, Ten1, Tenm3, Tenm4, Tent2, Terf2ip, Tesc, Tesk1, Tesk2, Tespa1,
Tex14, Tex19.1, Tex2, Tex261, Tex264, Tfap4, Tfe3, Tfeb, Tff1, Tfg, Tfip11, Tfpt, Tfrc, Tg, Tgds, Tgfb1, Tgfb2, Tgfb3, Tgfbr2, Tgif1, Tgm1, Tgm2, Tgtp1, Tgtp2, Thada,
Thap1, Thap12, Thap2, Thbs1, Thbs3, Them4, Themis3, Thnsl1, Thoc1, Thoc2l, Thoc6, Thrap3, Thrb, Thsd7a, Thtpa, Thumpd2, Thumpd3, Tia1, Tiam1, Ticam1, Tigit, Timcc, Timd2, Timm10, Timm13,
Timm22, Timm44, Timp1, Tinf2, Tiparp, Tiprl, Tjap1, Tjp2, Tkt, Tlcd1, Tlcd2, Tlcd3b, Tle3, Tle4, Tlk1, Tlk2, Tlr4, Tlr6, Tlr9, Tlx2, Tm2d2, Tm4sf1, Tm4sf19, Tm4sf4, Tm6sf1,
Tm7sf2, Tm9sf1, Tm9sf3, Tm9sf4, Tmbim1, Tmbim4, Tmbim6, Tmc3, Tmc6, Tmc8, Tmcc1, Tmcc2, Tmcc3, Tmco4, Tmco6, Tmed10, Tmed2, Tmed7, Tmem101, Tmem108, Tmem109, Tmem116, Tmem119, Tmem120b, Tmem125,
Tmem126a, Tmem126b, Tmem127, Tmem131, Tmem131l, Tmem135, Tmem140, Tmem144, Tmem147, Tmem154, Tmem156, Tmem160, Tmem161a, Tmem164, Tmem168, Tmem175, Tmem179b, Tmem18, Tmem183a, Tmem184b, Tmem184c, Tmem19, Tmem191, Tmem192, Tmem198,
Tmem198b, Tmem200a, Tmem200b, Tmem201, Tmem203, Tmem205, Tmem219, Tmem222, Tmem223, Tmem229b, Tmem230, Tmem232, Tmem234, Tmem248, Tmem268, Tmem270, Tmem278, Tmem33, Tmem35b, Tmem37, Tmem38a, Tmem39a, Tmem41b, Tmem42, Tmem50a,
Tmem53, Tmem54, Tmem62, Tmem63a, Tmem64, Tmem65, Tmem69, Tmem70, Tmem71, Tmem80, Tmem94, Tmem95, Tmem97, Tmf1, Tmie, Tmod1, Tmod2, Tmppe, Tmprss7, Tmsb4x, Tmtc4, Tmub1, Tmub2, Tmx2, Tmx3,
Tnfaip2, Tnfaip3, Tnfaip6, Tnfaip8l1, Tnfrsf12a, Tnfrsf13b, Tnfrsf1b, Tnfrsf21, Tnfrsf23, Tnfrsf4, Tnfrsf8, Tnfrsf9, Tnfsf10, Tnfsf12, Tnfsf13, Tnfsf13b, Tnfsf14, Tnfsf4, Tnfsf9, Tnfsfm13, Tnik, Tnip1, Tnip2, Tnip3, Tnk2,
Tnks, Tnni2, Tnp2, Tnpo1, Tnpo2, Tnpo3, Tnrc6c, Tns1, Tns3, Tob1, Tob2, Togaram1, Tom1l1, Tomm20, Tomm22, Tomm40, Tomm6, Top1mt, Top2b, Top3a, Top3b, Topbp1, Topors, Tor1aip1, Tor1aip2,
Tor2a, Tor3a, Tor4a, Tox, Tox2, Tox4, Tpbg, Tpcn2, Tpd52, Tpi1, Tpm1, Tpm3, Tpm4, Tpmt, Tpp1, Tpp2, Tpra1, Tprkb, Tpsab1, Tpsg1, Tpst1, Tpst2, Tpt1, Tpx2, Tra2a,
Tra2b, Traf1, Traf2, Traf3ip3, Traf7, Trafd1, Traj11, Traj19, Traj20, Traj23, Traj39, Trak2, Tram1, Trap1, Trappc1, Trappc10, Trappc14, Trappc2b, Trappc3, Trappc6a, Trappc8, Trappc9, Trav10n, Trav12-2, Trav13-2,
Trav14n-3, Trav4-3, Trav4-4-dv10, Trav6n-6, Trav8d-2, Trbc1, Trbj2-1, Trbj2-2, Trbv1, Trbv12-1, Trbv13-1, Trbv15, Trbv19, Trbv21, Trbv23, Trbv3, Trbv31, Trbv5, Trdmt1, Trem2, Trem3, Trex1, Triap1, Trib1, Trim11,
Trim12c, Trim13, Trim16, Trim2, Trim21, Trim25, Trim26, Trim27, Trim30a, Trim30b, Trim30d, Trim39, Trim44, Trim47, Trim6, Trim80, Trim9, Trio, Triobp, Trip12, Trip4, Trip6, Trir, Trmo, Trmt1,
Trmt112, Trmt13, Trmt2a, Trmt2b, Trmt44, Trmt5, Trmu, Trnt1, Troap, Trp53inp2, Trp53rka, Trp53rkb, Trpc1, Trpc4ap, Trpm1, Trpm2, Trpm4, Trpm7, Trpm8, Trpv2, Trpv3, Trub1, Tsc2, Tsc22d1, Tsc22d2,
Tsc22d3, Tsc22d4, Tsen15, Tsen2, Tsen34, Tsfm, Tsg101, Tsga10, Tshz1, Tsku, Tsn, Tspan13, Tspan15, Tspan31, Tspan4, Tspan8, Tspo, Tspoap1, Tspyl1, Tspyl2, Tspyl4, Tspyl5, Tssk6, Ttc1, Ttc16,
Ttc17, Ttc19, Ttc21a, Ttc3, Ttc33, Ttc38, Ttc39a, Ttc39b, Ttc39c, Ttc39d, Ttc4, Ttc8, Ttc9, Ttc9c, Tti2, Ttll10, Ttll11, Ttll5, Tuba1b, Tuba4a, Tubb2a, Tubb4b, Tubgcp2, Tubgcp6, Tuft1,
Tulp1, Tulp4, Tusc2, Tut4, Tvp23b, Twf1, Twf2, Twnk, Txk, Txlng, Txndc11, Txndc12, Txndc16, Txndc9, Txnip, Txnl4b, Txnrd1, Txnrd2, Tyms, Tysnd1, Tyw1, Tyw5, U2surp, Uap1, Uap1l1,
Uba1, Uba2, Uba3, Uba7, Ubac2, Ubald1, Ubald2, Ubap1, Ubap2, Ubap2l, Ubb, Ubc, Ube2b, Ube2d2a, Ube2d3, Ube2e2, Ube2e3, Ube2f, Ube2g2, Ube2h, Ube2i, Ube2j1, Ube2n, Ube2q1, Ube2t,
Ube2v1, Ube2v2, Ube2z, Ube3c, Ube4a, Ube4b, Ubl3, Ubl7, Ublcp1, Ubn1, Ubn2, Ubqln1, Ubr1, Ubr3, Ubr4, Ubr7, Ubxn1, Ubxn4, Ubxn8, Uchl5, Ucp2, Ufd1, Ufl1, Ufm1, Ufsp1,
Ufsp2, Ugdh, Uggt1, Uggt2, Ugp2, Ugt1a10, Ugt1a6a, Uhrf1, Ulbp1, Ulk1, Ulk2, Umps, Unc13a, Unc13d, Unc5b, Unc5d, Unc79, Unkl, Uox, Upk3bl, Upp1, Uqcc1, Uqcc2, Uqcc3, Uqcc6,
Uqcrb, Uqcrc1, Uqcrc2, Uqcrfs1, Uqcrq, Urb2, Urgcp, Uri1, Urm1, Urod, Use1, Uso1, Usp1, Usp10, Usp12, Usp14, Usp16, Usp19, Usp28, Usp3, Usp30, Usp31, Usp32, Usp35, Usp36,
Usp37, Usp38, Usp4, Usp45, Usp46, Usp48, Usp5, Usp53, Usp54, Usp6nl, Usp8, Usp9x, Uspl1, Utp14b, Utp15, Utp18, Utp20, Utp25, Utp3, Uvrag, Uvssa, Vac14, Vamp1, Vamp2, Vamp3,
Vamp4, Vamp5, Vapa, Vars1, Vash2, Vasp, Vav1, Vav3, Vcam1, Vcan, Vcf1, Vcl, Vcpip1, Vcpkmt, Vdac1, Vegfd, Vezt, Vgf, Vgll4, Vhl, Vill, Vim, Vit, Vkorc1l1, Vma12,
Vma21, Vmn1r236, Vmp1, Vnn3, Vpreb1a, Vps11, Vps13d, Vps18, Vps25, Vps26a, Vps26c, Vps28, Vps29, Vps33a, Vps33b, Vps36, Vps37b, Vps41, Vps45, Vps4b, Vps50, Vps51, Vps52, Vps53, Vps72,
Vps8, Vps9d1, Vrk3, Vsig8, Vsir, Vstm5, Vta1, Vtcn1, Vti1b, Vwa1, Vwa3a, Vwa5a, Vwf, Wapl, Wars1, Was, Wasf2, Washc1, Washc2, Washc5, Wasl, Wbp1l, Wbp2, Wbp4, Wdcp,
Wdfy1, Wdfy2, Wdfy3, Wdfy4, Wdpcp, Wdr1, Wdr13, Wdr17, Wdr24, Wdr25, Wdr26, Wdr3, Wdr31, Wdr33, Wdr36, Wdr37, Wdr4, Wdr41, Wdr43, Wdr45, Wdr45b, Wdr48, Wdr53, Wdr54, Wdr59,
Wdr62, Wdr7, Wdr70, Wdr75, Wdr76, Wdr77, Wdr81, Wdr82, Wdr89, Wdr90, Wdr91, Wdsub1, Wdtc1, Wfdc11, Wfdc21, Whrn, Wipf1, Wipf2, Wiz, Wnk1, Wnt1, Wnt10a, Wnt10b, Wnt5b, Wnt9a,
Wrnip1, Wsb1, Wsb2, Wscd2, Wtap, Wwox, Wwp1, Wwp2, Wwtr1, Xaf1, Xbp1, Xcl1, Xdh, Xirp1, Xkr5, Xpnpep1, Xpnpep3, Xpo4, Xpo6, Xpot, Xrcc3, Xrcc6, Xrn1, Xrn2, Xrra1,
Xtbd1, Xylt1, Yae1d1, Yap1, Yars1, Yars2, Ybx1, Yeats4, Yes1, Yif1a, Yipf2, Yipf5, Yipf6, Yjefn3, Ylpm1, Yme1l1, Ypel3, Ypel4, Ypel5, Ythdc1, Ythdf1, Ythdf2, Ythdf3, Ywhab, Ywhae,
Ywhag, Ywhah, Ywhaz, Yy2, Zap70, Zar1, Zbed4, Zbed6, Zbp1, Zbtb1, Zbtb10, Zbtb11, Zbtb18, Zbtb20, Zbtb21, Zbtb22, Zbtb24, Zbtb25, Zbtb32, Zbtb37, Zbtb38, Zbtb40, Zbtb43, Zbtb7a, Zbtb7b,
Zbtb8os, Zc2hc1c, Zc3h10, Zc3h11a, Zc3h12a, Zc3h13, Zc3h15, Zc3h3, Zc3h4, Zc3h6, Zc3h7a, Zc3hav1, Zc3hc1, Zcchc14, Zcchc3, Zcchc4, Zcchc8, Zcchc9, Zcwpw1, Zdhhc12, Zdhhc15, Zdhhc21, Zdhhc3, Zeb1, Zeb2,
Zer1, Zfand1, Zfand2a, Zfand2b, Zfand5, Zfat, Zfc3h1, Zfhx2, Zfhx3, Zfp1, Zfp1006, Zfp106, Zfp11, Zfp113, Zfp119a, Zfp142, Zfp146, Zfp148, Zfp169, Zfp180, Zfp182, Zfp184, Zfp219, Zfp235, Zfp248,
Zfp263, Zfp266, Zfp27, Zfp276, Zfp277, Zfp28, Zfp280c, Zfp281, Zfp287, Zfp292, Zfp3, Zfp316, Zfp318, Zfp326, Zfp335, Zfp35, Zfp354b, Zfp354c, Zfp365, Zfp367, Zfp36l1, Zfp36l2, Zfp384, Zfp385c, Zfp386,
Zfp398, Zfp407, Zfp408, Zfp41, Zfp410, Zfp414, Zfp426, Zfp438, Zfp445, Zfp446, Zfp451, Zfp458, Zfp473, Zfp493, Zfp507, Zfp51, Zfp511, Zfp512b, Zfp513, Zfp516, Zfp518a, Zfp523, Zfp524, Zfp526, Zfp566,
Zfp568, Zfp579, Zfp583, Zfp593, Zfp597, Zfp598, Zfp60, Zfp605, Zfp607b, Zfp609, Zfp617, Zfp62, Zfp622, Zfp623, Zfp628, Zfp638, Zfp639, Zfp64, Zfp644, Zfp646, Zfp652, Zfp668, Zfp672, Zfp677, Zfp69,
Zfp696, Zfp706, Zfp709, Zfp710, Zfp715, Zfp719, Zfp729b, Zfp738, Zfp747, Zfp747l1, Zfp771, Zfp790, Zfp800, Zfp809, Zfp81, Zfp820, Zfp825, Zfp827, Zfp868, Zfp87, Zfp871, Zfp874a, Zfp874b, Zfp9, Zfp91,
Zfp93, Zfp940, Zfp941, Zfp942, Zfp947, Zfp948, Zfp950, Zfp953, Zfp954, Zfp959, Zfp963, Zfp974, Zfpl1, Zfpm1, Zfr, Zfr2, Zfyve19, Zfyve26, Zfyve27, Zgpat, Zgrf1, Zhx2, Zim1, Zkscan1, Zkscan17,
Zkscan5, Zkscan6, Zmat3, Zmiz1, Zmym1, Zmym4, Zmym6, Zmynd12, Zmynd8, Znfx1, Zng1, Znhit1, Znhit3, Znrd2, Znrf1, Znrf3, Zp1, Zpld1, Zpr1, Zranb1, Zranb2, Zrsr2-ps1, Zscan12, Zscan2, Zscan20,
Zscan21, Zscan22, Zscan25, Zswim1, Zswim3, Zswim4, Zswim6, Zswim7, Zswim9, Zup1, Zwilch, Zwint, Zxdc, Zyx, Zzef1
